GO0006704 glucocorticoid biosynthetic process
Homo sapiens, miEAA, miRWalk GO mature

microRNAs (3):
hsa-miR-142-3p, hsa-miR-26b-5p, hsa-miR-335-5p
